Organism: Homo sapiens
Source: DSigDB
Evidence: ChEMBL activity

Targets (5):
- CYP3A4 (cytochrome P450 family 3 subfamily A member 4)
- CYP2C9 (cytochrome P450 family 2 subfamily C member 9)
- CYP2C19 (cytochrome P450 family 2 subfamily C member 19)
- CYP1A2 (cytochrome P450 family 1 subfamily A member 2)
- CYP2D6 (cytochrome P450 family 2 subfamily D member 6 (gene/pseudogene))

Compound: liothyronine
